# re-entry into mitotic cell cycle after pheromone arrest

Organism: Saccharomyces cerevisiae S288C
Source: Gene Ontology annotations
Aspect: biological process
Evidence codes: IBA biological aspect of ancestor; IGI genetic interaction; IMP mutant phenotype

The resumption of the mitotic cell division cycle by pheromone-arrested cells that have not mated. An example of this process is found in Saccharomyces cerevisiae.

Genes annotated directly (9):
- CLN2 (cyclin CLN2): involved in, IGI with STE20 PMID:9927449; IGI with POG1 PMID:9927449
- EFG1 (Efg1p): involved in, IMP PMID:16510898; IBA
- FAR10 (Far10p): involved in, IGI with FAR7 PMID:12588993; IGI with VPS64 PMID:12588993; IGI with FAR8 PMID:12588993; IGI with FAR3 PMID:12588993; 1 more
- FAR11 (Far11p): involved in, IGI with FAR7 PMID:12588993; IGI with VPS64 PMID:12588993; IGI with FAR10 PMID:12588993; IGI with FAR8 PMID:12588993; 1 more
- FAR3 (Far3p): involved in, IGI with FAR7 PMID:12588993; IGI with VPS64 PMID:12588993; IGI with FAR10 PMID:12588993; IGI with FAR8 PMID:12588993; 2 more
- FAR7 (Far7p): involved in, IGI with VPS64 PMID:12588993; IGI with FAR10 PMID:12588993; IGI with FAR8 PMID:12588993; IGI with FAR3 PMID:12588993; 1 more
- FAR8 (Far8p): involved in, IGI with FAR7 PMID:12588993; IGI with VPS64 PMID:12588993; IGI with FAR10 PMID:12588993; IGI with FAR3 PMID:12588993; 1 more
- POG1 (Pog1p): involved in, IGI with STE20 PMID:9927449; IGI with MSG5 PMID:9927449; IGI with CLN2 PMID:9927449; IMP PMID:9927449
- VPS64 (Vps64p): involved in, IGI with FAR7 PMID:12588993; IGI with FAR10 PMID:12588993; IGI with FAR8 PMID:12588993; IGI with FAR3 PMID:12588993; 1 more

Identifier: GO:0000321
Parent terms: is a re-entry into mitotic cell cycle
